Relations of Homo sapiens DLGAP5 in curated interaction databases, through Pathway Commons

DLGAP5 interacts with ANKFY1 (BioGRID) [PMID 34079125]; APP (BioGRID) [PMID 21244100, 21832049]; ATF2 (BIND) [PMID 15546613]; AURKA (BioGRID) [PMID 22939629]; B2M (IntAct/BioGRID) [PMID 28514442, 33961781]; BAG2 (BioGRID) [PMID 33961781]; BRD4 (BioGRID) [PMID 31239290]; BTRC (HPRD) [PMID 12902344]; CAPS (BioGRID) [PMID 33961781]; CAPSL (BioGRID) [PMID 33961781]; CCNF (BioGRID) [PMID 36114006]; CDK1 (BioGRID) [PMID 15145941]; CLTC (IntAct) [PMID 37219487]; CORO1C (IntAct/BioGRID) [PMID 28330616]; DCTN1 (IntAct/BioGRID) [PMID 26638075, 34079125]; DYDC2 (BioGRID) [PMID 33961781]; DYRK1A (BioGRID) [PMID 30979931]; E2F1 (BIND) [PMID 11799067, 15706352, 15731768]; E2F2 (BIND) [PMID 15706352]; E2F3 (BIND) [PMID 15706352]; E2F4 (BIND) [PMID 11799067, 15525513, 15706352, 15782160]; EGLN3 (BioGRID) [PMID 26972000]; ELK4 (BIND) [PMID 9130707]; EPS15 (IntAct) [PMID 37219487]; FBXO7 (BioGRID) [PMID 15145941].
DLGAP5 interacts with FRMD8P1 (IntAct) [PMID 30021884]; GATA4 (BioGRID) [PMID 35182466]; GOLGA2 (IntAct/BioGRID) [PMID 25416956, 31515488]; H2BC10 (IntAct/BioGRID) [PMID 25281560]; H2BC4 (IntAct/BioGRID) [PMID 25281560]; H2BC6 (IntAct/BioGRID) [PMID 25281560]; H2BC7 (IntAct/BioGRID) [PMID 25281560]; H2BC8 (IntAct/BioGRID) [PMID 25281560]; H2BC9 (IntAct/BioGRID) [PMID 30021884]; H3C1 (BioGRID) [PMID 36089195]; H3C10 (BioGRID) [PMID 36089195]; H3C11 (BioGRID) [PMID 36089195]; H3C12 (BioGRID) [PMID 36089195]; H3C2 (BioGRID) [PMID 36089195]; H3C3 (BioGRID) [PMID 36089195]; H3C4 (BioGRID) [PMID 36089195]; H3C6 (BioGRID) [PMID 36089195]; H3C7 (BioGRID) [PMID 36089195]; H3C8 (BioGRID) [PMID 36089195]; H4C1 (BioGRID) [PMID 30804502]; H4C11 (BioGRID) [PMID 30804502]; H4C12 (BioGRID) [PMID 30804502]; H4C13 (BioGRID) [PMID 30804502]; H4C14 (BioGRID) [PMID 30804502]; H4C15 (BioGRID) [PMID 30804502].
DLGAP5 interacts with H4C16 (BioGRID) [PMID 30804502]; H4C2 (BioGRID) [PMID 30804502]; H4C3 (BioGRID) [PMID 30804502]; H4C4 (BioGRID) [PMID 30804502]; H4C5 (BioGRID) [PMID 30804502]; H4C6 (BioGRID) [PMID 30804502]; H4C8 (BioGRID) [PMID 30804502]; H4C9 (BioGRID) [PMID 30804502]; JUN (BIND/IntAct) [PMID 15546613, 25609649]; KBTBD4 (BioGRID) [PMID 33417871]; KPNB1 (IntAct/BioGRID) [PMID 26496610, 28330616, 33961781, 35271311]; MAPRE1 (BioGRID) [PMID 34079125]; MAPRE3 (BioGRID) [PMID 34079125]; MRPL12 (BioGRID) [PMID 30021884]; MTUS2 (IntAct/BioGRID) [PMID 25416956]; MYC (BioGRID) [PMID 29467282, 36424410]; NAA40 (BioGRID) [PMID 33916271]; NEMP1 (IntAct/BioGRID) [PMID 28514442, 33961781]; NR3C1 (BioGRID) [PMID 31182584]; NTRK1 (BioGRID) [PMID 25921289]; OPTN (BioGRID) [PMID 33545068]; PHLPP1 (BioGRID) [PMID 33397691]; PSMA5 (BioGRID) [PMID 34831298]; PXN (BioGRID) [PMID 34079125]; RAN (IntAct/BioGRID) [PMID 28514442, 33961781].
DLGAP5 interacts with RBL2 (BIND) [PMID 15525513]; RCC1 (IntAct/BioGRID) [PMID 28514442, 33961781]; RCN1 (IntAct/BioGRID) [PMID 30021884]; RGPD1 (BioGRID) [PMID 33961781]; RGPD2 (BioGRID) [PMID 33961781]; RSRC1 (IntAct/BioGRID) [PMID 26496610]; SMYD3 (BIND) [PMID 15235609]; SNX9 (IntAct) [PMID 37219487]; SRF (BIND) [PMID 15610731]; TRAF2 (IntAct/BioGRID/HPRD) [PMID 16189514]; TRIM36 (BioGRID) [PMID 34079125]; TRIM37 (IntAct/BioGRID/HPRD) [PMID 16189514]; TRIM67 (BioGRID) [PMID 36215168]; TUBA1B (IntAct/BioGRID) [PMID 28514442, 33961781, 35271311]; TUBA4A (IntAct/BioGRID) [PMID 28514442, 33961781, 34079125]; TUBB2A (BioGRID) [PMID 33961781]; TUBB3 (IntAct/BioGRID) [PMID 28514442, 33961781]; TUBB4B (BioGRID) [PMID 33961781, 35271311]; ZYX (BioGRID) [PMID 34079125].